GW461104A
Homo sapiens, Probes & Drugs

Targets (4):
- EGFR (epidermal growth factor receptor): inhibitor; biochemical pActivity 5.71
- ERBB2 (erb-b2 receptor tyrosine kinase 2): biochemical pActivity 6.7
- MERTK (MER proto-oncogene, tyrosine kinase): inhibitor; biochemical pActivity 5.93
- NNT (nicotinamide nucleotide transhydrogenase): inhibitor; biochemical pActivity 5.76
